Rickettsia montanensis: curated Gene Ontology annotations
Source: UniProt-GOA
Evidence codes: ISS sequence or structural similarity

methionyl-tRNA formyltransferase activity (molecular function, GO:0004479)
- fmt (Methionyl-tRNA formyltransferase): enables, ISS
